ASPC-1
Homo sapiens, Harmonizome dataset COSMIC Cell Line Gene Mutation Profiles

Set type: cell line
Association: gene-cell line associations by mutation of gene in cell line
Measurement: gene mutation by data aggregation

Genes (313):
GPATCH1 ARAP2 AXIN1 NOX5 SPTBN2 SAV1 LRRC7 PRRC2C GSR CDCP1 BANP HTR3A GAB2 PDE3A NAA38 PRG4 BICRAL PCOLCE FAM193A ADAM22 FAM131B KIF26A IL31RA EPS15L1 KDM5B
MRS2 HCK PXDN NPC1L1 HAL ATP11A GPRIN2 MPDZ ZIM2 BDP1 CDH12 ZNF484 TP53 CHMP5 RHOXF2 CCDC150 PARP4 SLC9A2 CERS4 ANKRD34A ADGRG4 ZNF197 MRPL14 ATG7 HIVEP1
MARCO TRMT9B IL1RAPL1 FMN1 FBXW7 KIF26B MAN2B1 ANKAR MYH15 ZNF593 SEMA4B COL9A1 COL2A1 DYRK1A ZNF567 DAB2IP MUC4 ISM2 DMXL2 SLCO3A1 ZFHX2 ZP1 SLC8A1 HNRNPUL2 ZNF365
TJP3 NELL2 SLC26A9 CAPN5 ARL9 PPP1R42 CPNE2 JAKMIP3 HRH4 RLF RYR1 MBD4 KMT2A PHACTR1 ZNF414 FITM2 SETBP1 SLC43A1 OR8B12 KSR2 HMCN1 ZNF786 DENND1B CYP2E1 OR51H1
NCKAP1L ZNF852 OPRL1 EMP2 ANKRD36C ACTRT2 CD109 LRP3 TPO BTAF1 TMEM200C CAD VPS13D TRIM51 ESF1 ZNF627 RANBP2 TOMM40L CASP5 GAPVD1 ABLIM1 USH2A FNBP1 METAP1 SSTR5
CACNA1H CSMD1 METTL13 AHR RBM15B NELFA ZNF257 FBXO43 ABCC10 LYNX1 DYTN PRPF6 ABCA3 GDPD4 GNAS ADAMTSL2 PRKCI ANKRD45 LSP1 PYROXD1 HEY1 ACACB ANKDD1A G2E3 RUNX3
ADGRV1 GOLGA8IP KLHL6 VCF2 BNC1 MYO7B ECM2 CADPS2 DPPA5 ZNF217 FLG2 PCLO CARD11 FAM86B2 SALL3 SMAD4 KRAS NTN1 KCNJ2 AGFG2 FBXO25 KCNH6 LRRTM3 MFRP KRT19
SLC12A5 CNGA4 ANKLE2 SNPH PRRC2B MLST8 STK39 MUC17 DNAH3 TTN FER1L6 CHD9 KIF5B STAB1 PPIP5K2 SCRN3 RIMS2 AMPH ZNF638 OLFM2 GDA EPG5 ASIC4 HLA-C WFDC1
MFAP3 WDR90 MMP9 ARHGEF40 JAKMIP2 POLR3B FNDC9 PTPRCAP MUSTN1 AHNAK CORO2B CARMIL3 OVCH1 LRRCC1 COPA ANKRD36 P2RY11 PELI2 GOLGA6A RAPGEF3 PANK4 INSR ADAM23 PHLDB1 MROH2B
VPS13B TBCCD1 HELZ UBE4B PNPT1 CNTNAP5 PCDHA12 TMEM43 DOCK7 SLC16A14 CAPN2 XKR4 ITPR3 JAG2 SH3BP1 GDPD1 NOSTRIN ZNF766 ATP10A CMAS DNAH8 RNF43 DBH DYNC2H1 CSNK1A1L
NCOA7 PLEC SLC32A1 COL5A2 PSMD1 RBPJL PRKG2 NSUN6 LMNB1 INTS1 SERPINC1 KLRD1 ARHGEF25 LTN1 CDH3 STK11IP MAGEB4 GALNT6 SVIL WDFY4 MCM3AP GAS7 USP47 MC3R URGCP
DMTN ZNF844 NMBR GATB GRID1 PPAN-P2RY11 DDX19A UGT2B17 KMT2E OR52E8 COL15A1 PLCB1 FCGR2B NCAM1 SLC6A1 GJB4 LAMA1 GAS2L2 FNIP1 LONP1 ENTPD4 MYBPC1 GABRG2 OR14K1 NNMT
ENPEP PLA2R1 LNPK PLEKHG1 NKAIN4 METTL22 SOX1 PEG3 ARHGAP29 EXOSC10 ZFYVE26 GABPB1 GPR158
